Organism: Homo sapiens
Source: CellMarker 2.0
Tissue: Bronchus
Condition: Lung Cancer

Marker genes (2):
- IL2RA (interleukin 2 receptor subunit alpha): reported as CD25; experiment (PMID 31015447)
- FOXP3 (forkhead box P3): experiment (PMID 31015447)

Cell type: Regulatory T(Treg) cell, Bronchus, Lung Cancer
Cell Ontology: CL:0000815
Papers: Molecular subtyping reveals immune alterations associated with progression of bronchial premalignant lesions. Nature communications 2019 (PMID 31015447)
